positive regulation of antibacterial peptide production
Drosophila melanogaster, Gene Ontology annotations

Any process that activates or increases the frequency, rate, or extent of antibacterial peptide production.

Identifier: GO:0002803
Synonyms: up regulation of antibacterial peptide production; up-regulation of antibacterial peptide production; upregulation of antibacterial peptide production
Parent terms: is a positive regulation of antimicrobial peptide production; is a regulation of antibacterial peptide production; is a positive regulation of defense response to bacterium
Regulates: positively regulates antibacterial peptide production
Child terms with annotated genes: positive regulation of antibacterial peptide biosynthetic process (31)
Aspect: biological process
Evidence codes: IGI genetic interaction

Genes annotated directly (1):
- imd (immune deficiency): involved in, IGI with Tl PMID:8808632

Further genes annotated to more specific terms (30):
PGRP-SA MED25 sphe Parp1 Rel ac lola CG4325 spz wisp kay PGRP-LC Gprk2 psh key Ptip grass pnr Dredd Tak1 Tab2 smog IKKbeta Spt6 Dro
velo Diap2 SPE ush Fadd
